# PD082482

Organism: Homo sapiens
Source: Probes & Drugs

Targets (5):
- MTOR (mechanistic target of rapamycin kinase): biochemical pActivity 9.1
- PIK3CA (phosphatidylinositol-4,5-bisphosphate 3-kinase catalytic subunit alpha): biochemical pActivity 6.66
- PIK3CB (phosphatidylinositol-4,5-bisphosphate 3-kinase catalytic subunit beta): biochemical pActivity 5.28
- PIK3CD (phosphatidylinositol-4,5-bisphosphate 3-kinase catalytic subunit delta): biochemical pActivity 6.66
- PIK3CG (phosphatidylinositol-4,5-bisphosphate 3-kinase catalytic subunit gamma): biochemical pActivity 6.64
